# branched-chain-amino-acid:2-oxoglutarate transaminase activity

Organism: Candida albicans SC5314
Source: Gene Ontology annotations
Aspect: molecular function
Evidence codes: IBA biological aspect of ancestor; IEA electronic annotation

Catalysis of the reaction: a branched-chain amino acid (L-leucine, L-isoleucine and L-valine) + 2-oxoglutarate = L-glutamate + a 2-oxocarboxylate derived from the branched-chain amino acid.

Genes annotated directly (2):
- BAT21 (branched-chain-amino-acid transaminase): enables, IBA
- BAT22 (Bat22p): enables, IEA

Identifier: GO:0004084
Synonyms: branched-chain amino acid aminotransferase activity; branched-chain-amino-acid transaminase activity
Parent terms: is a amino acid transaminase activity
Child terms with annotated genes: L-leucine:2-oxoglutarate transaminase activity (2); L-valine:2-oxoglutarate transaminase activity (2); L-isoleucine:2-oxoglutarate transaminase activity (2)
